Organism: Homo sapiens
Source: Harmonizome dataset CTD Gene-Chemical Interactions
Set type: chemical
Association: gene-chemical associations by manual literature curation
Measurement: association by literature curation

Genes (7):
DDIT3, HSPA5, INS, LCT, MAP1LC3B, OAT, PIGV

Gene set: Mannose
An aldohexose that is the C-2 epimer of glucose. (Chemical Entities of Biological Interest Ontology, CHEBI_37684)
Link: http://ctdbase.org/detail.go?type=chem&acc=D008358
